NONHSAG054710
Homo sapiens, miEAA, NPInter mature

microRNAs (22):
hsa-miR-212-5p hsa-miR-27b-3p hsa-miR-320c hsa-miR-132-3p hsa-miR-219a-5p hsa-miR-202-3p hsa-miR-320d hsa-miR-216a-3p hsa-miR-6893-3p hsa-miR-4429 hsa-miR-320b hsa-miR-338-3p hsa-miR-5688 hsa-miR-296-3p hsa-miR-370-3p hsa-miR-140-3p hsa-miR-495-3p hsa-miR-30b-3p hsa-miR-489-3p hsa-miR-425-5p hsa-miR-655-3p hsa-miR-3681-3p
